Organism: Homo sapiens
Source: singleCellBase
Tissue: Intestine

Markers, PMID 31753849 (4):
- ASCL2 (achaete-scute family bHLH transcription factor 2)
- SMOC2 (SPARC related modular calcium binding 2)
- RGMB (repulsive guidance molecule BMP co-receptor b)
- LGR5 (leucine rich repeat containing G protein-coupled receptor 5)

Cell type: Stem cells, Intestine
Papers: Single-cell transcriptome analysis reveals differential nutrient absorption functions in Human intestine
